microRNA: gga-miR-12253-3p
Species: Gallus gallus
Database: miRDB v6.0
Method: targets predicted by MirTarget, scored from 50 to 100; a score above 80 is most likely real

Predicted targets, score 80 to 90 (45):
BCL6, LRRN1, SHB, MIER3, KCNA6, GATA4, FIRRM, SETD5, MGEA5, NXPH2, RNF145, ART4, MSX1, GLP2R, EPB41L3, WDR20, PNPLA3, TAFA1, DENND2D, STX18, HDAC4, TOM1L2, PPARGC1A, ZFC3H1, PLXNA1,
XKR6, PLA2G4A, CNOT7, ARCN1, GUCD1, DISP3, NTRK2, SPRING1, THEMIS, JAKMIP2, COG5, LPL, MFN2, ATXN1L, HDHD2, NEURL1, LOC100859549, NSUN3, TCF21, TMEM80

Predicted targets, score 90 to 100 (9):
- CDR2L (cerebellar degeneration related protein 2 like)
- SAMD8 (sterile alpha motif domain containing 8)
- HTR1B (5-hydroxytryptamine receptor 1B)
- NME1 (NME/NM23 nucleoside diphosphate kinase 1)
- KLF3 (Kruppel-like factor 3 (basic))
- SCUBE2 (signal peptide, CUB domain and EGF like domain containing 2)
- HELZ2 (helicase with zinc finger 2)
- SELENOT (selenoprotein T)
- TRIO (trio Rho guanine nucleotide exchange factor)

Transcript models since retired from RefSeq, score 80 or more (32):
- XM_004943311
- XM_015290567
- XM_015293258
- XM_015290564
- XM_004944560
- XM_015285154
- XM_015293257
- XM_015292751
- XM_015285152
- XM_015293256
- XM_015290570
- XM_015290563
- XM_015279316
- XM_015290565
- XM_004935896
- XM_015300400
- XM_015282565
- XM_015286093
- XM_015293255
- XM_015290569
- XM_015282570
- XM_015291186
- XM_004950993
- XM_015282582
- XM_015284462
- XM_015277581
- XM_015285153
- XM_015284671
- XM_015288648
- XM_015293599
- XM_015291623
- XM_015282790
